14,15-Epoxy-5,8,11-eicosatrienoic acid (HMDB04264)
Homo sapiens, Enrichr library HMDB Metabolites

Set type: enzymes and proteins linked to a metabolite
Resource: http://www.hmdb.ca/downloads

Genes (24):
- CYP2D6 (cytochrome P450 family 2 subfamily D member 6 (gene/pseudogene))
- CYP2A6 (cytochrome P450 family 2 subfamily A member 6)
- CYP2A7 (cytochrome P450 family 2 subfamily A member 7)
- CYP2C8 (cytochrome P450 family 2 subfamily C member 8)
- CYP1B1 (cytochrome P450 family 1 subfamily B member 1)
- CYP1A1 (cytochrome P450 family 1 subfamily A member 1)
- CYP19A1 (cytochrome P450 family 19 subfamily A member 1)
- CYP2A13 (cytochrome P450 family 2 subfamily A member 13)
- CYP2B6 (cytochrome P450 family 2 subfamily B member 6)
- CYP2C19 (cytochrome P450 family 2 subfamily C member 19)
- CYP4Z1 (cytochrome P450 family 4 subfamily Z member 1)
- CYP4B1 (cytochrome P450 family 4 subfamily B member 1)
- CYP4X1 (cytochrome P450 family 4 subfamily X member 1)
- CYP3A4 (cytochrome P450 family 3 subfamily A member 4)
- CYP2C9 (cytochrome P450 family 2 subfamily C member 9)
- CYP2F1 (cytochrome P450 family 2 subfamily F member 1)
- CYP2J2 (cytochrome P450 family 2 subfamily J member 2)
- CYP2E1 (cytochrome P450 family 2 subfamily E member 1)
- CYP3A5 (cytochrome P450 family 3 subfamily A member 5)
- CYP3A7 (cytochrome P450 family 3 subfamily A member 7)
- EPHX2 (epoxide hydrolase 2)
- CYP3A43 (cytochrome P450 family 3 subfamily A member 43)
- CYP2S1 (cytochrome P450 family 2 subfamily S member 1)
- CYP1A2 (cytochrome P450 family 1 subfamily A member 2)
